Organism: Mus musculus
Source: miEAA, miRBase Seed family mature

microRNAs (1):
mmu-miR-6546-5p

microRNA set: GGCGCCU
